# neuroblastoma

Organism: Danio rerio
Source: Alliance of Genome Resources disease annotations
Evidence codes: IEA electronic annotation; TAS traceable author statement

An autonomic nervous system neoplasm that derives from immature nerve cells.

Associated genes (36):
- pecam1b (platelet and endothelial cell adhesion molecule 1b): implicated via orthology, IEA based on PECAM1 (Hsa)
- tp53 (tumor protein p53): implicated, TAS (fb105) PMID:40220294
- igf1rb (insulin like growth factor 1b receptor): implicated via orthology, IEA based on IGF1R (Hsa)
- ndr1 (nodal-related 1): marker via orthology, IEA based on NODAL (Hsa)
- pecam1a (platelet and endothelial cell adhesion molecule 1a): implicated via orthology, IEA based on PECAM1 (Hsa)
- nsd1b (nuclear receptor binding SET domain protein 1b): implicated via orthology, IEA based on NSD1 (Hsa)
- arid1ab (AT-rich interaction domain 1Ab): implicated via orthology, IEA based on ARID1A (Hsa)
- snrpe (small nuclear ribonucleoprotein polypeptide E): marker via orthology, IEA based on SNRPE (Hsa)
- arid1b (AT-rich interaction domain 1B): implicated via orthology, IEA based on ARID1B (Hsa)
- nkain2 (sodium/potassium transporting ATPase interacting 2): marker via orthology, IEA based on NKAIN2 (Hsa)
- arid1aa (AT-rich interaction domain 1Aa): implicated via orthology, IEA based on ARID1A (Hsa)
- igf1ra (insulin like growth factor 1a receptor): implicated via orthology, IEA based on IGF1R (Hsa)
- alkal2b (ALK and LTK ligand 2b): implicated via orthology, IEA based on ALKAL2 (Hsa)
- ndr2 (nodal-related 2): marker via orthology, IEA based on NODAL (Hsa)
- nme2b.1 (NME/NM23 nucleoside diphosphate kinase 2b, tandem duplicate 1): implicated via orthology, IEA based on NME1 (Hsa)
- nsd1a (nuclear receptor binding SET domain protein 1a): implicated via orthology, IEA based on NSD1 (Hsa)
- alkal1 (ALK and LTK ligand 1): implicated via orthology, IEA based on ALKAL1 (Hsa)
- alox5ap (arachidonate 5-lipoxygenase activating protein): marker via orthology, IEA based on ALOX5AP (Hsa)
- spaw (southpaw): marker via orthology, IEA based on NODAL (Hsa)
- cdkn2 (cyclin dependent kinase inhibitor 2): implicated via orthology, IEA based on CDKN2A (Hsa)
- llgl1 (LLGL scribble cell polarity complex component 1): implicated via orthology, IEA based on l(2)gl (Dme)
- phox2ba (paired like homeobox 2Ba): implicated via orthology, IEA based on PHOX2B (Hsa)
- mtfp1 (mitochondrial fission process 1): marker via orthology, IEA based on MTFP1 (Hsa)
- ltk (leukocyte receptor tyrosine kinase): implicated via orthology, IEA based on ALK (Hsa), Alk (Dme); IEA based on ALK (Hsa)
- alk (ALK receptor tyrosine kinase): implicated via orthology, IEA based on ALK (Hsa); IEA based on ALK (Hsa), Alk (Dme)
- phox2bb (paired like homeobox 2Bb): implicated via orthology, IEA based on PHOX2B (Hsa)
- chaf1a (chromatin assembly factor 1, subunit A (p150)): implicated via orthology, IEA based on CHAF1A (Hsa) | marker via orthology, IEA based on CHAF1A (Hsa)
- nf1a (neurofibromin 1a): implicated, TAS (p301) PMID:27130733
- tp73 (tumor protein p73): implicated via orthology, IEA based on TP73 (Hsa)
- gas7a (growth arrest specific 7a): implicated, TAS (mn71) PMID:33602789
- ntrk1 (neurotrophic tyrosine kinase, receptor, type 1): marker via orthology, IEA based on NTRK1 (Hsa)
- mycn (MYCN proto-oncogene, bHLH transcription factor): implicated via orthology, IEA based on MYCN (Hsa)
- alkal2a (ALK and LTK ligand 2a): implicated via orthology, IEA based on ALKAL2 (Hsa)
- kif1b (kinesin family member 1B): implicated via orthology, IEA based on KIF1B (Hsa)
- lin28b (lin-28 RNA binding posttranscriptional regulator B): implicated via orthology, IEA based on Lin28b (Mmu)
- llgl2 (LLGL scribble cell polarity complex component 2): implicated via orthology, IEA based on l(2)gl (Dme)

Further genes annotated to more specific terms (2):
- hif1aa (hypoxia inducible factor 1 subunit alpha a)
- hif1ab (hypoxia inducible factor 1 subunit alpha b)

Identifier: DOID:769
Synonyms: neuroblastomas
Parent terms: is a autonomic nervous system neoplasm; is a Primitive Peripheral Neuroectodermal Tumors; is a Neuroblastic Tumor
Child terms with annotated genes: olfactory neuroblastoma (2)
